microRNA set: Cxcl9
Species: Mus musculus
Database: miEAA, miRTarBase mature

microRNAs (1):
mmu-miR-1943-5p
